# cerebellar atrophy, developmental delay, and seizures

Organism: Xenopus laevis
Source: Alliance of Genome Resources disease annotations
Evidence codes: IEA electronic annotation

An autosomal recessive intellectual developmental disorder characterized by cerebellar atrophy, seizures, and severe developmental delay, including the inability to walk and speech limited to a few words only, that has material basis in homozygous mutation in the KCNMA1 gene on chromosome 10q22.

Associated genes (1):
- kcnma1.L (potassium calcium-activated channel subfamily M alpha 1 L homeolog): implicated via orthology, IEA based on KCNMA1 (Hsa)

Identifier: DOID:0070740
Synonyms: CADEDS
Parent terms: is a autosomal recessive intellectual developmental disorder; is a epilepsy; is a Developmental Disabilities; is a primary cerebellar degeneration
